# Metabolism Of Vitamins And Cofactors R-HSA-196854

Organism: Homo sapiens
Source: Enrichr library Reactome 2022
Set type: genes taking part in a curated pathway
Resource: https://reactome.org/download-data

Genes (186):
AASDHPPT, ABCC1, ABCD4, ACACA, ACACB, ACP5, AGRN, AKR1B10, AKR1C1, AKR1C3, AKR1C4, AKT1, ALDH1L1, ALDH1L2, AMN, AOX1, APOA1, APOA4, APOB, APOC2, APOC3, APOE, APOM, BCO1, BCO2,
BST1, C1D, CALM1, CBLIF, CD320, CD38, CLPS, COASY, COQ2, COQ3, COQ5, COQ6, COQ7, COQ9, CTRB1, CTRB2, CUBN, CYB5A, CYB5R3, CYP8B1, DHFR, DHFR2, ENPP1, ENPP2, ENPP3,
FASN, FLAD1, FOLR2, FPGS, GCH1, GCHFR, GPC1, GPC2, GPC3, GPC4, GPC5, GPC6, GPHN, GPIHBP1, GSTO1, GSTO2, HLCS, HSP90AA1, HSPG2, IDH1, LDLR, LDLRAP1, LMBRD1, LPL, LRAT,
LRP10, LRP12, LRP2, LRP8, MCCC1, MCCC2, MMAB, MMACHC, MMADHC, MMUT, MOCOS, MOCS1, MOCS2, MOCS3, MTHFD1, MTHFD1L, MTHFD2, MTHFD2L, MTHFR, MTR, MTRR, NADK, NADK2, NADSYN1, NAMPT,
NANOS3, NAPRT, NAXD, NAXE, NFS1, NMNAT1, NMNAT2, NMNAT3, NMRK1, NMRK2, NNMT, NT5E, NUDT12, PANK1, PANK2, PANK3, PANK4, PARP10, PARP14, PARP16, PARP4, PARP6, PARP8, PARP9, PCCA,
PCCB, PDSS1, PDSS2, PDXK, PDZD11, PLB1, PNLIP, PNPO, PPCDC, PPCS, PRKG2, PROC, PRSS3, PRSS58, PTGIS, PTGS2, PTS, QPRT, RBP1, RBP4, RDH11, RETSAT, RFK, RIMBP2, RNLS,
SDC1, SDC2, SDC3, SDC4, SHMT1, SHMT2, SLC19A1, SLC19A2, SLC19A3, SLC22A13, SLC23A1, SLC25A16, SLC25A19, SLC25A32, SLC2A1, SLC2A3, SLC46A1, SLC52A1, SLC52A2, SLC52A3, SLC5A6, SLC5A8, SP8, ST20-MTHFS, TACR1,
TCN1, TCN2, THTPA, TPK1, TTPA, TTR, UBIAD1, VKORC1, VKORC1L1, VNN1, VNN2
